Hereditary sensory and autonomic neuropathy type 8
Homo sapiens, Orphanet rare diseases and associated genes

A rare autosomal recessive hereditary sensory and autonomic neuropathy characterized by congenital impaired sensation of acute or inflammatory pain in combination with an inability to identify noxious heat or cold, leading to numerous painless mutilating lesions and injuries. Further manifestations are absence of corneal reflexes resulting in corneal scarring, reduced sweating and tearing, and recurrent skin infections. Large-fiber sensory modalities such as light touch, vibration, and proprioception are normal.

Identifier: ORPHA:478664
Parent terms: is a Autosomal recessive hereditary sensory and autonomic neuropathy

Associated genes (1):
- PRDM12 (PR/SET domain 12): disease-causing germline mutation(s), PMID:26005867 PMID:26975306 PMID:28050684
